GO term: molecular sequestering activity
Species: Danio rerio
Database: Gene Ontology annotations
Description: Binding to a specific molecule to prevent it from interacting with other partners or to inhibit its localization to the area of the cell or complex where it is active.
Identifier: GO:0140313
Parent terms: is a molecular_function
Child terms with annotated genes: protein sequestering activity (10); metal ion sequestering activity (2)
Aspect: molecular function
Evidence codes: IBA biological aspect of ancestor; IMP mutant phenotype; ISS sequence or structural similarity

Genes annotated directly (3):
- tssc4 (tumor suppressing subtransferable candidate 4): enables, ISS; IBA
- tgfa (transforming growth factor, alpha): enables, IMP (part of regulation of circadian sleep/wake cycle, sleep) PMID:31763451
- wdr44 (WD repeat domain 44): enables, IBA

Further genes annotated to more specific terms (12):
- casq1a (calsequestrin 1a)
- casq1b (calsequestrin 1b)
- dzip1 (DAZ interacting zinc finger protein 1)
- impact (impact RWD domain protein)
- laptm5 (lysosomal protein transmembrane 5)
- nfkbiaa (nuclear factor of kappa light polypeptide gene enhancer in B-cells inhibitor, alpha a)
- pxnb (paxillin b)
- smo (smoothened, frizzled class receptor)
- stk11ip (serine/threonine kinase 11 interacting protein)
- tmsb (thymosin, beta)
- ywhag1 (3-monooxygenase/tryptophan 5-monooxygenase activation protein, gamma polypeptide 1)
- zgc:172136 (zgc:172136)
